# ventral neurectoderm intermediate zone

Organism: Drosophila melanogaster
Source: FlyBase phenotype annotations (phenotypic class, or the anatomical structure affected)

Genes whose perturbation gives this phenotype (2):
- Dsor1 (Downstream of raf1): Dsor1<LH110> PMID:21683597
- ind (intermediate neuroblasts defective): ind<16.2> PMID:9832510
